Glucagonoma
Homo sapiens, Rat Genome Database disease ontology annotations

An almost always malignant GLUCAGON-secreting tumor derived from the PANCREATIC ALPHA CELLS. It is characterized by a distinctive migratory ERYTHEMA; WEIGHT LOSS; STOMATITIS; GLOSSITIS; DIABETES MELLITUS; hypoaminoacidemia; and normochromic normocytic ANEMIA.

Identifier: DOID:9007821
Synonyms: alpha-Cell Adenoma; alpha Cell Tumor; Glucagonomas; Glucagonoma Syndrome
Parent terms: is a pancreatic endocrine carcinoma
Evidence codes: EXP inferred from experiment; IEP expression pattern; ISO sequence orthology

Genes annotated directly (4):
- SLC2A2 (solute carrier family 2 member 2): IEP PMID:12114701; IEP PMID:8421107
- BTC (betacellulin): IEP PMID:10724350
- MEN1 (menin 1): EXP from CTD PMID:17961653; ISO PMID:20138042
- SSTR4 (somatostatin receptor 4): IEP PMID:8132773
